# hsa-miR-19a

Organism: Homo sapiens
Source: Harmonizome dataset TargetScan Predicted Conserved microRNA Targets
Set type: microRNA
Association: target gene-microRNA associations predicted using conserved miRNA seed sequences
Measurement: association by computational motif search

microRNA 19a. microRNAs (miRNAs) are short (20-24 nt) non-coding RNAs that are involved in post-transcriptional regulation of gene expression in multicellular organisms by affecting both the stability and translation of mRNAs. miRNAs are transcribed by RNA polymerase II as part of capped and polyadenylated primary transcripts (pri-miRNAs) that can be either protein-coding or non-coding. The primary transcript is cleaved by the Drosha ribonuclease III enzyme to produce an approximately 70-nt stem-loop precursor miRNA (pre-miRNA), which is further cleaved by the cytoplasmic Dicer ribonuclease to generate the mature miRNA and antisense miRNA star (miRNA*) products. The mature miRNA is incorporated into a RNA-induced silencing complex (RISC), which recognizes target mRNAs through imperfect base pairing with the miRNA and most commonly results in translational inhibition or destabilization of the target mRNA. The RefSeq represents the predicted microRNA stem-loop. [provided by RefSeq, Sep 2009] (NCBI Entrez Gene Database, 406979)

Genes (1160):
KCNA4, RIN2, ATP10A, LRP2, C2orf42, HBP1, NAALADL2, TAF4, WDR45B, PDE5A, LRIG3, CR2, TNFAIP3, QKI, PI15, COQ10B, SLC26A4, KLF10, SIN3B, S1PR1, SLC9A6, CNGA3, SIVA1, KHDC4, CCNL1,
TGIF1, SYT1, FAM76B, CHIC1, PCDH10, LIMCH1, C11orf96, IGFBP3, NGDN, MYCL, GRSF1, PPP1R12A, ELMOD2, AFF1, HIPK3, ZDHHC7, PRICKLE2, VPS4B, JAZF1, FHIP1A, TNPO2, ABR, MED26, MRTFB, MAPK6,
DOCK10, GULP1, EDNRB, FBXO32, NDFIP2, ZMYND11, ARFGEF3, PMEPA1, TRIM23, SEC11A, CSPP1, PIK3R3, FAM114A1, BAMBI, ALG13, PLA2G10, AFTPH, EPHX4, RAB18, PPARA, SLC26A7, SPOCK1, MBD6, ZBTB10, SMARCA2,
IVNS1ABP, ID2, SOCS3, ELOVL5, EDARADD, OTUD1, PPP1R13L, ADSS2, RIMKLA, DHX40, PATL1, VTI1A, WDR44, RNF111, AMMECR1L, MYLIP, ATL2, MYCN, SNX17, SBF2, PRKAA1, GLRA3, ARRDC4, TUB, UBE2A,
RAB13, PCLAF, PON2, TRIM33, SRSF6, E2F8, CLIP4, STXBP4, ST3GAL5, RBMS1, CDC42BPA, TMEM196, ANO1, LIN9, FKBP15, WNT3, TMBIM6, NRK, PLXNC1, KPNA3, ABHD5, TMEM45A, CAST, HNRNPUL2, ELL2,
STK35, NUDT13, SHCBP1, ARRDC3, COX15, B3GALNT2, RAP2C, PACS1, SACK1D, SOX6, MICAL2, SGK1, C2CD5, RGS21, F3, THBS1, ARMC8, SEC63, ARC, ALG2, SYNPO2, ITGB8, GRK6, RAP1B, CCM2,
ACBD5, CPD, ABHD17C, LY75, RAB8B, FUT4, LPP, TET3, ATP1A2, NAPB, LONRF1, ALPK2, FBXO8, TBR1, ATG14, EHBP1, SUZ12, PKNOX1, DNAI1, CXCL12, CDS1, PHF12, SYT6, MRPL17, KIAA2013,
MECOM, TBK1, KPNA6, NPAS2, ANXA7, CAB39L, LGALSL, PNRC1, MID1, SIRT5, GSKIP, SMOC2, PLPPR1, FAM168A, BRD10, PRRT3, ADRB1, PHF14, SLC35F1, PHF20, SLC31A2, WNT7B, WDR1, BRWD3, RAP1A,
SEC22A, DNAJB1, MAP4K3, RHOB, EMC7, DNAAF9, TTC9, RGL1, RNF167, NUP54, MBD2, STK26, SH3D19, MPPED2, ITGA6, FOXF2, IGSF3, SLC37A1, KIF3A, FOXP2, HIP1, TBC1D25, IMPDH1, DSEL, TSC1,
FLNC, TXK, TFCP2L1, FEM1C, ETV5, GRIN2A, CNOT6L, GFPT1, HECTD3, LCLAT1, DIPK1A, PTPRD, PAK6, MTMR10, SOCS1, RBMS3, LSM12, FBXO48, SERINC3, JAKMIP1, RAD51D, ADNP, SACK1F, TGM3, VPS37A,
BTF3L4, DENND6A, SH3RF3, POSTN, S100PBP, ZER1, FRAS1, ZBTB14, DMXL2, GABARAPL1, CNTFR, EOGT, BMPR2, BEND3, ZNF831, ADIPOR2, USP12, PSAP, HDLBP, BAG5, NRBP1, EVI5L, NBEAL2, MFAP3L, VAMP3,
KCNJ2, TNKS, ANKIB1, MSMO1, TRIM37, KCNQ5, SEC61A2, HNRNPD, FAM177B, DNAJC16, RNF19A, RTN4RL1, GATAD2B, BMP3, CYSTM1, USP13, CACNA1C, GPR137B, SKIDA1, SLC6A6, FRMD6, GAREM1, SEMA4C, IGF2R, PHAX,
MPHOSPH9, RTN1, SECISBP2L, SLC24A3, KAZN, KCNH1, AGPAT5, TSHZ3, CAMSAP2, ATG16L1, DTNA, SYBU, RRAGD, MBD4, TBC1D8, SLC25A6, ITGA2, BCL3, KLHL17, NRP2, CRACD, CBX1, EREG, MATN2, FBXO36,
RORA, ARFGEF1, ATXN1L, RAPGEF4, ITPRIPL2, HIC1, CAND1, GET3, MDM4, ANKRD34A, BACE1, TENT5B, ZFYVE9, SLC6A8, ARAP2, RNF11, SHC3, MED13L, PPP2R5E, KCNC4, ZBTB18, CLIP1, CS, ARHGAP12, HSPA2,
UBXN2B, CTDSPL2, BTBD7, PTPN14, LRRK1, RHEBL1, PRR5L, FRMPD2, TGM2, PGM2L1, SDC1, INSIG1, TGFBR2, MDFIC, LCORL, ZNF469, SLMAP, ZBTB11, SCN1B, KIAA1217, ZDHHC23, CAMTA1, ATP2C1, B4GALT5, FZD6,
UBAP2L, TP53INP1, SMCR8, RDH12, CYLD, UNC13A, PPFIA2, RCOR3, PPP1R15B, FAM43A, MAGI2, TNFRSF12A, CNKSR2, SV2A, PHLDA3, RELCH, ZNF217, REEP3, RNF145, KLHL20, FGF6, PIKFYVE, TMEM63B, ARHGAP11A, RAF1,
MACF1, PPTC7, NME7, RNF216, TOM1L1, ZDHHC18, TXLNA, HPRT1, FOSL1, MMGT1, CBFB, FOXD4L1, SRGAP2, ACSL4, KIF13A, SAMD4A, FXR1, FIBIN, BRWD1, FOXP1, SLC8A1, PRC1, WDR20, CHD5, WNK1,
TBX18, NR3C2, BNIP5, ESR1, ASIC4, CALM1, ADCY9, LRRK2, INO80, NSD3, DYNC1LI2, ZNF367, LDAF1, NCKAP5, ZPLD1, DHX33, DSCAM, CREBL2, LRRTM2, SOX4, GDA, NIPA1, PHTF2, ADCY1, ASXL2,
ITGB3, PCDH15, KLHL42, GPBP1, CEP350, PSD, LDLR, UBFD1, SULF1, CCDC6, IREB2, XYLT1, TGM5, MED12L, PXDN, ROBO2, TNIP1, CSMD1, EPC2, LRRC8B, ATP6V1B2, FAM234A, ARFIP1, CHST1, SLC25A34,
KBTBD8, IGF1, EGR3, ITSN1, TMEM250, PLAA, RFX4, CALD1, ADAMTS18, EPHB3, ARHGEF26, CCN2, VSTM2B, NF1, ATXN7L1, MTMR6, BTG1, WNT1, WNT10A, RAPGEF2, MAP3K20, CBX7, TMEM64, GRB10, ASAP2,
MOSMO, DENND4C, ELK3, ZNF711, SMARCD2, ENPP5, AKAP1, SOCS6, PDIK1L, ZNF521, MOB1B, KCNT2, WDFY3, POU3F2, VSIG10L, EPN2, TFDP2, ABCA1, CHD2, DBN1, ZFYVE26, TOR1B, MFSD6, PARM1, ZBTB46,
ST8SIA3, PTPRG, SLC25A12, ARID4B, DDX3Y, TIA1, CPEB3, ADAM12, BCL2L11, APAF1, UBE2D2, FRS2, STK33, CEP55, PRKAA2, EFNA5, SMOC1, ELAVL1, ARHGAP1, CHMP4B, NPEPL1, SPART, SEL1L3, ARPP19, ESYT1,
RUFY3, SHTN1, CGN, LRIG1, BPTF, SNX18, MACIR, HOMER1, RACGAP1, DIP2A, PFN2, HNRNPA1, TSPAN18, PRTG, DOCK4, SLC2A4RG, KLF13, MIER1, PCDHAC2, PCDHAC1, TOM1L2, PCDHA10, PCDHA11, PCDHA12, PCDHA13,
FASTK, HNRNPF, NPTN, HOXD1, RABGAP1, HS3ST5, GPR153, MB21D2, UCP3, C1orf226, PTEN, PCDHA2, PCDHA3, PCDHA1, PCDHA6, PCDHA7, PCDHA4, PCDHA5, PCDHA8, PCDHA9, GIGYF1, SYT11, PDE4A, TRAK2, PTPA,
DLG5, HNRNPUL1, ENC1, SORL1, ACSL1, C22orf31, ZBTB7B, ACTN1, PEX5L, NIPAL2, YTHDF2, PPP6R2, MAP2K3, CLCN6, GMFB, WRNIP1, ATXN1, CARD10, GJA1, SLC35D1, EIF4A2, SNIP1, CNOT7, ESRP2, WIPF3,
SATB1, BEND4, HOXA9, VAV2, DOCK5, EMX2, HARS1, DHRS3, INHBB, CCDC126, GPCPD1, BLCAP, ABCE1, PLCL2, EPG5, DCAF8, PTGES3, TNF, VCF1, SPTSSA, STK38, MID1IP1, TAOK1, PIK3CA, CBLN2,
DLC1, STK39, DUSP7, ILF3, DCP2, AEBP2, ZFPM2, PHAF1, SYN1, CCDC152, ZHX3, AK4, CIT, EIF4G2, DOCK3, SLC30A7, DCUN1D3, NBEA, ERBB3, TFPI, TNFRSF1B, MIGA2, ASB7, WWP1, JARID2,
ZNRF3, DKK3, MAP3K12, CSF2RB, APPL1, DDX6, SLC49A4, GPRC5B, FNDC3B, MTCL1, DNAJA2, MON2, SLC5A7, PKHD1, RAB34, LNPEP, ZYG11B, DENND1A, R3HDM2, THSD7A, USP8, EEA1, NEUROD1, GIT2, RNF38,
ETV1, ZFAND6, SIK3, MEX3A, FRK, STRN3, PRUNE2, SPATA2, NEUROG1, PITX1, EFR3A, PRKX, LBH, DCUN1D1, MN1, TENT2, FBXW11, APOLD1, RIC3, DAAM1, ZFP91, HDAC7, SMAD5, LLGL2, SEC22B,
EIF4E3, GUCD1, TMEM167B, IL6ST, TRPC3, YES1, CPPED1, CLTC, PPP2R5A, TMEM9B, NCKIPSD, CPEB1, ITCH, RBM20, USP33, NPAS3, SGCD, SFMBT1, INSIG2, TPRG1L, MAPK1, SYNM, PRKACB, ANKRD13C, CECR2,
SAR1B, RNF2, RPS6KA2, RICTOR, FIGNL2, VAPA, L3MBTL3, ZNF609, VGLL4, KIF13B, DLX1, PTPN21, HEG1, ZNF3, TM9SF3, GLIS2, BCAR3, ENPP4, CARMIL1, RALGPS1, WBP2, KICS2, TESK2, SAR1A, SPEN,
RAPGEFL1, NOL4, RUNX3, CNOT6, DDX3X, USP6, SH3KBP1, CASTOR1, DLX3, RASGEF1A, IRX4, EFNB2, SPHK2, MTNAP1, SEMA6D, CCSER2, CCDC47, JADE1, FBXO10, REST, B4GALT2, SUN1, SGCB, AKAP7, MECP2,
TMEM47, ZMYM2, ITPKB, SGMS2, ASCL1, PCGF5, RAB2B, OSBPL6, RPAP3, TMEM25, LRP12, CUL5, CSRNP3, SPIRE1, MAPK14, FZD3, PROM2, MEF2A, RAB1A, UHMK1, TNRC6B, ELOA, STX12, NACC1, KIAA1210,
TRERF1, CBFA2T2, GSK3B, NOCT, WAC, PITPNM2, SLC9A1, BNC2, ADGRL2, GLTP, RNF44, USP24, HLF, ZRANB2, MTMR9, CLOCK, SPRYD3, MTUS1, HECW2, CEP170, EPS15, PCGF2, CD164, NCALD, MEX3C,
RGMB, PRR14L, PHF13, NHS, SMG1, PPP6R1, GALNT1, RAB21, EMSY, TXLNG, MPRIP, GSC, ATP2B2, CREBRF, STAT2, GGA1, ZNF516, DCAF7, DPYSL5, SLC2A13, RAD23B, PI4KA, RAB33B, POU4F1, KCNS2,
KLHL3, ADCY7, NEK9, MIPOL1, ZNF710, YTHDC1, SLC11A2, HCFC2, CC2D1A, UTY, CSNK1G1, LEMD3, TACC1, SOX12, MBNL1, CAPRIN1, CASZ1, VGLL3, ZNF654, NEURL1B, TRPM6, NEUROD4, DGKE, RAPH1, TCIM,
G2E3, DICER1, SEMA6B, FRMD4A, SYNPR, KRAS, UBL3, RFX1, NEK7, AGO1, SLIT1, PFKFB3, DCBLD2, SCN2A, VAT1L, CPEB4, PHACTR4, EEIG1, CAB39, NAV3, WDFY2, EXOC5, ACSL3, FAT3, LMLN,
SIX4, MIB1, SOX21, ZNF862, PPM1A, CCER1, TNRC6A, FUT9, KDM6A, VSTM2L, CAMSAP1, HIPK2, NANP, REEP1, FNDC3A, SMAD4, BCAT1, ZNF518A, SOX5, TGOLN2, MBNL2, KIT, CCND2, UBN2, HOXA5,
ITGA11, PIANP, ATXN7, DESI2, UBN1, MAML1, JCAD, LRCH1, RAP2B, RIMBP2, S1PR2, FURIN, ARL8A, PTK2B, IPMK, ST8SIA4, CDK13, ADAMTSL3, CISD3, PTP4A1, MARK2, PIK3C2A, ADAMTS17, SLC22A3, MINK1,
ATG4D, GCC2, EGFLAM, WBP1L, KDM2A, SAMTOR, YAF2, KPNA4, CELSR1, ANKRD12, TENT5A, CCDC88A, NLK, DCAF12L1, PLXNA4, MEF2D, G3BP2, TSPOAP1, PLEKHA7, NFIA, RAB5B, NMT2, MAP3K2, LPGAT1, ARHGEF12,
RAB14, MYBL1, SNX27, SOCS5, HS2ST1, SAMD8, CUX1, DIRAS2, LRCH2, PDE7B, CRMP1, NUAK1, MLEC, MYT1L, CCND1, PYGO2, ANTXR1, NRARP, DDHD1, TTYH3, MEF2C, CYB561D1, ERBB4, MICAL3, INSYN2A,
ZMAT3, MLLT6, DNAL1, NFIB, TRIM2, HNRNPU, USP37, ARHGAP5, VSIG10, MTF2, CADM4, TBC1D12, OTUD7B, ZBTB4, INO80D, MAP3K14, TRABD2B, PLCL1, LIMD2, KLHL28, TMEM245, CCNT2, MTMR12, GARRE1, FAM20B,
MTCL2, VPS37B, KCNK10, CDK19, RLIM, CNR1, SYNCRIP, OCRL, WDR26, KATNAL1, STAM2, SLC9A2, FBXO28, DAG1, C3orf70, SPRY3, VPS13D, SHANK2, ACADSB, TNRC6C, MBNL3, ELAVL2, ARIH2, SLC24A4, ZFAND5,
SMURF1, ATP2B3, C21orf91, ULK2, MXD1, SLF2, SPTY2D1, RUNX1T1, AK3, PLAG1, TMEM151B, ZEB2, KLF12, AAK1, STIMATE, SCML2, PHLDA1, NUFIP2, DBT, HDAC4, ICA1L, CREB5, TLN2, LMBR1, TRPS1,
CREBZF, ZNF445, ANO5, PHIP, KIF1B, SLC48A1, LIF, MAP1B, EBF1, COL19A1, ZNF704, CACUL1, DGKG, HYCC2, BCL7A, ZBTB47, IL1R1, SLC2A1, RALGPS2, VPS53, VANGL1, GRK3, NUS1, EVI5, SNPH,
TENT5C, ATP11A, SH3PXD2A, THRB, DDA1, CHST15, SPATS2L, LUZP1, GABRB2, VCPIP1, SRGAP3, PEA15, MPZL1, RBFOX2, LINC03040, NACC2, CASK, CDC73, ETNK1, NAV1, C22orf46P, XIAP, ELK4, PHLPP2, IGDCC4,
HIPK1, BSN, SYT2, PLEKHM3, ELL, POU2F1, EPB41L5, ZFTA, SRGAP1, SCN4B

Link: http://www.targetscan.org/cgi-bin/targetscan/vert_70/targetscan.cgi?mirg=hsa-miR-19a
